# ZNF32 (zinc finger protein 32)

Organism: Homo sapiens
Source: ChEA3 tissue library, innate immunity
Content: genes co-expressed with the factor in samples of this tissue

Co-expressed genes (300):
ALKBH7 ZNF581 COA3 NDUFB7 LSM10 COX14 LAMTOR4 NDUFB10 APRT CIB1 PGLS UBL7 TMEM219 NMRAL1 ZNF524 DGCR6L NDUFA11 ACOT8 GMFG SF3B5 AIP TMEM256 VPS28 FIBP MRPL43
CDPF1 NDUFS7 ARL6IP4 ATP5IF1 MRPL54 PEX16 TRAPPC2L MRPL53 AURKAIP1 ATRAID COX4I1 EIF3K MRPL55 NSMCE1 BLOC1S1 MGMT FBXL15 CHCHD1 SLX1A ARF5 MRPL27 NDUFA2 SURF1 POLR2G SWI5
ATP5PO MICOS13 UROD WDR83OS UQCRQ SSNA1 DUSP23 MRPS21 MRPL28 NDUFS3 TST CYB561D2 NOSIP C11orf98 RFXANK ECSIT PSMB3 SCAND1 ELOB RABAC1 BOLA1 VAMP8 NME3 LAMTOR2 LSM7
NDUFB11 BAD HIGD2A RNF181 TRAPPC6A BRMS1 JTB ZSWIM7 AP003419.11 COX7C NDUFB2 MRPS12 TARBP2 UQCR11 NUDT22 EXOSC4 GSTP1 PSMG3 GABARAP CHCHD5 AC012314.1 AC012314.2 AC012314.3 AC012314.4 AC012314.5
AC012314.6 DDT DPM3 RNASEH2C ARL2 NAA10 POLR2J PAXX IFI27L2 ROMO1 NAA38 LMAN2 MPST FIS1 MRPL20 SNRNP25 UQCC3 PSMB10 GUK1 S100A6 PYCARD BABAM1 CHMP2A COX6B1 TMEM147
NDUFAB1 JOSD2 NDUFA8 RNF7 CCDC12 TMEM186 TIMM13 RPL18 ELOF1 TIMM10 STX8 RANGRF HDDC3 ERGIC3 MPG AGPAT2 SCNM1 FUOM TMEM191A CATSPER1 COMMD9 EIF3G SLC25A11 TMEM160 HSD17B10
OXLD1 CUTA FAU EDF1 LYPLA2 MRPS15 MRPS34 B9D2 MRPL11 STK16 TOMM7 POP7 NSUN5P2 ANAPC11 KRTCAP2 NT5C HAUS7 NUDT1 GEMIN7 MRPL41 SMIM20 EEF1D SDHAF2 THYN1 UBXN11
SELENOH ATP5F1D SS18L2 SERPINB6 DALRD3 GPAA1 ATP5MJ ANTKMT REX1BD TRAPPC5 SNX17 ASL ISCA2 DCTN3 SDHAF1 TXN2 NUDT16L1 TUSC2 MDP1 EIF4EBP3 ITPA MTFP1 TCF25 NUDT14 COX8A
TMEM205 TEN1 RPP25L NDUFA13 COMMD5 NOL12 PARD6A ISOC2 MTLN DGUOK B4GALT7 TMEM141 OVCA2 RAB34 SMDT1 ATP5MC2 MRPS11 MIEN1 DOK1 PRADC1 NDUFV1 BRK1 ATP5ME CTD-2192J16.15 AP2S1
POLD4 PPP1R7 IDH3G SLC61A1 NDUFS8 MTIF3 PARL TRAPPC1 PSMB6 CHMP4A MRPL51 NEDD8 UBL5 TRAPPC3 DHRS4L2 CHMP6 PTRHD1 UFC1 NUDT2 IFT43 MRPL12 POLR1D PFDN5 SMIM26 CCNQ
SERF2 MIF4GD EIF6 RPLP2 S100A4 ASPSCR1 DUS2 FUNDC2 ELP6 CCDC167 MRPL23 GFUS TMEM265 SIGIRR CD2BP2 SULT1A3 CZIB SAT2 XTBD1 PUSL1 PSMB1 PET100 YIF1A RPL13 SNRPD2
ASTE1 RPS5 TPGS1 MRPS7 YBEY FLYWCH2 NICOL1 TMEM208 ZFAND2B DNPH1 MRPS18A SPSB2 EMG1 CNPY3 ZNF593 YIF1B MRPL34 ZDHHC12 TRNAU1AP MRPL24 COPS9 PIN1 PHPT1 PQBP1 COMMD1
